coronary stenosis
Xenopus laevis, Alliance of Genome Resources disease annotations

Narrowing or constriction of a coronary artery.

Identifier: DOID:4248
Synonyms: coronary artery stenoses; coronary artery stenosis; coronary stenoses
Parent terms: is a coronary artery disease; is a Coronary Disease
Child terms with annotated genes: coronary restenosis (19)
Evidence codes: IEA electronic annotation

Associated genes (14):
- apln.L (apelin L homeolog): marker via orthology, IEA based on APLN (Hsa)
- apln.S (apelin S homeolog): marker via orthology, IEA based on APLN (Hsa)
- cyp2r1.L (cytochrome P450 family 2 subfamily R member 1 L homeolog): implicated via orthology, IEA based on CYP2R1 (Hsa)
- cyp2r1.S (cytochrome P450 family 2 subfamily R member 1 S homeolog): implicated via orthology, IEA based on CYP2R1 (Hsa)
- edn1.L (endothelin 1 L homeolog): implicated via orthology, IEA based on EDN1 (Hsa)
- edn1.S (endothelin 1 S homeolog): implicated via orthology, IEA based on EDN1 (Hsa)
- lmcd1.L (LIM and cysteine-rich domains 1 L homeolog): marker via orthology, IEA based on LMCD1 (Hsa)
- lmcd1.S (LIM and cysteine-rich domains 1 S homeolog): marker via orthology, IEA based on LMCD1 (Hsa)
- pecam1.L (platelet and endothelial cell adhesion molecule 1 L homeolog): implicated via orthology, IEA based on PECAM1 (Hsa)
- pecam1.S (platelet and endothelial cell adhesion molecule 1 S homeolog): implicated via orthology, IEA based on PECAM1 (Hsa)
- phactr1.L (phosphatase and actin regulator 1 L homeolog): implicated via orthology, IEA based on PHACTR1 (Hsa)
- phactr1.S (phosphatase and actin regulator 1 S homeolog): implicated via orthology, IEA based on PHACTR1 (Hsa)
- tnfrsf11b.L (tumor necrosis factor receptor superfamily member 11b L homeolog): marker via orthology, IEA based on TNFRSF11B (Hsa)
- tnfrsf11b.S (tumor necrosis factor receptor superfamily member 11b S homeolog): marker via orthology, IEA based on TNFRSF11B (Hsa)

Further genes annotated to more specific terms (19):
- bche.L (butyrylcholinesterase L homeolog)
- bche.S (butyrylcholinesterase S homeolog)
- bchel.L (butyrylcholinesterase like L homeolog)
- bchel.S
- cxcl10.L (C-X-C motif chemokine ligand 10 L homeolog)
- cxcl10.S (C-X-C motif chemokine ligand 10 S homeolog)
- cxcr3.L (C-X-C motif chemokine receptor 3 L homeolog)
- cxcr3.S (C-X-C motif chemokine receptor 3 S homeolog)
- hmox1.L (heme oxygenase 1 L homeolog)
- hmox1.S (heme oxygenase 1 S homeolog)
- itgb2.L (integrin subunit beta 2 L homeolog)
- mbl2.L (mannose binding lectin 2 L homeolog)
- oaz1.L (ornithine decarboxylase antizyme 1 L homeolog)
- oaz1.S (ornithine decarboxylase antizyme 1 S homeolog)
- tnf.L (tumor necrosis factor L homeolog)
- tnf.S (tumor necrosis factor S homeolog)
- tp53.L (tumor protein p53 L homeolog)
- tp53.S (tumor protein p53 S homeolog)
- ucp3.L (uncoupling protein 3 (mitochondrial, proton carrier) L homeolog)
